GO term: positive regulation of prolactin signaling pathway
Species: Rattus norvegicus
Database: Gene Ontology annotations
Description: Any process that activates or increases the frequency, rate or extent of prolactin signaling pathway.
Identifier: GO:1902213
Synonyms: positive regulation of PRL signaling pathway; positive regulation of prolactin-mediated signaling pathway; up regulation of PRL signaling pathway; up regulation of prolactin signaling pathway; up regulation of prolactin-mediated signaling pathway; up-regulation of PRL signaling pathway
Parent terms: is a positive regulation of cytokine-mediated signaling pathway; is a regulation of prolactin signaling pathway
Regulates: positively regulates prolactin signaling pathway
Aspect: biological process
Evidence codes: ISO sequence orthology

Genes annotated directly (1):
- Crebrf (CREB3 regulatory factor): acts upstream of or within, ISO
